# TG(18:0/20:2n6/20:2n6)

Organism: Homo sapiens
Source: Harmonizome dataset HMDB Metabolites of Enzymes
Set type: metabolite
Association: protein-metabolite associations by manual literature curation
Measurement: association by literature curation

Genes (34):
CD36 CPT1A APOA5 LIPE CPT1B PNLIP MGLL APOA4 MOGAT2 APOA1 LIPC LIPG DGAT2 P4HB PNPLA4 PLB1 APOC3 PNLIPRP2 MOGAT3 CETP MOGAT1 CEL CES1 LPL SLC27A1
LIPF PNPLA3 CPT2 LIPA MTTP APOE DGAT1 PNLIPRP1 APOB

Link: http://www.hmdb.ca/metabolites/HMDB45141
